Disease: Muscle Cramp
Species: Homo sapiens
Database: Rat Genome Database disease ontology annotations
Description: A sustained and usually painful contraction of muscle fibers. This may occur as an isolated phenomenon or as a manifestation of an underlying disease process (e.g., UREMIA; HYPOTHYROIDISM; MOTOR NEURON DISEASE; etc.). (From Adams et al., Principles of Neurology, 6th ed, p1398)
Identifier: DOID:9000373
Synonyms: Cramp; Cramps; Limb Cramp; Limb Cramps; Muscle Cramps; Muscular Cramp
Parent terms: is a muscular disease; is a Neuromuscular Manifestations
Child terms with annotated genes: Hereditary Angiopathy with Nephropathy, Aneurysms, and Muscle Cramps (1)
Evidence codes: IAGP association of genotype and phenotype

Genes annotated directly (6):
- CLCN1 (chloride voltage-gated channel 1): IAGP from ClinVar PMID:10737121
- COL4A1 (collagen type IV alpha 1 chain): IAGP from ClinVar PMID:25741868
- COL7A1 (collagen type VII alpha 1 chain): IAGP from ClinVar PMID:10383749
- CYP24A1 (cytochrome P450 family 24 subfamily A member 1): IAGP from ClinVar PMID:21675912
- KCNH1 (potassium voltage-gated channel subfamily H member 1): IAGP from ClinVar
- NPHS2 (NPHS2 stomatin family member, podocin): IAGP from ClinVar PMID:10742096
